# saccharopine dehydrogenase activity

Organism: Arabidopsis thaliana
Source: Gene Ontology annotations
Aspect: molecular function
Evidence codes: IBA biological aspect of ancestor; IDA direct assay

Catalysis of the cleavage of N6-(L-1,3-dicarboxypropyl)-L-lysine to release an amino acid (lysine or glutamate), with the concomitant reduction of an electron acceptor.

Genes annotated directly (1):
- AT4G33150 (lysine-ketoglutarate reductase/saccharopine dehydrogenase bifunctional enzyme): enables, IDA PMID:11080311; IDA PMID:12393892; IBA

Identifier: GO:0004753
Parent terms: is a oxidoreductase activity, acting on the CH-NH group of donors, NAD or NADP as acceptor
Child terms with annotated genes: saccharopine dehydrogenase (NADP+, L-lysine-forming) activity (1); saccharopine dehydrogenase (NAD+, L-glutamate-forming) activity (1)
